Organism: Homo sapiens
Source: Enrichr library Rare Diseases GeneRIF Gene Lists
Set type: genes associated with a disease
Resource: https://www.ncbi.nlm.nih.gov/gene/about-generif

Genes (11):
AP1S2, CC2D2A, FOXC1, GJB2, HRAS, HYLS1, OFD1, POMGNT1, SOX4, ZIC1, ZIC4

Gene list: Cerebellum agenesis hydrocephaly
